focal epilepsy
Rattus norvegicus, Alliance of Genome Resources disease annotations

An epilepsy that is characterized by seizures that are preceded by an isolated disturbance of a cerebral function and arise from an epileptic focus, a small portion of the brain that serves as the irritant driving the epileptic response.

Identifier: DOID:2234
Synonyms: abdominal epilepsy; amygdalo-hippocampal epilepsies; Amygdalo-Hippocampal Epilepsy; benign occipital epilepsies; Benign Occipital Epilepsy; Childhood Benign Focal Epilepsy
Parent terms: is a epilepsy
Child terms with annotated genes: familial focal epilepsy with variable foci (4); temporal lobe epilepsy (66); benign epilepsy with centrotemporal spikes (1); frontal lobe epilepsy (4)
Evidence codes: IEA electronic annotation; IEP expression pattern; IMP mutant phenotype

Associated genes (3):
- Cnr1 (cannabinoid receptor 1): implicated, IMP PMID:19595742
- Depdc5 (DEP domain containing 5, GATOR1 subcomplex subunit): implicated via orthology, IEA based on depdc5 (Dre)
- Mmp9 (matrix metallopeptidase 9): marker, IEP PMID:20303372

Further genes annotated to more specific terms (73):
Abcb1a Abcb1b Actb Add1 Adk Agt Ak2 Aqp4 Avp Azgp1 Cabp1 Cacna1a Casp2 Cdc42 Chrna2 Chrna4 Chrnb2 Cpa6 Crh Crhbp Cxcr4 Cyfip1 Dbn1 Dcx Dlg4
Dtnbp1 Fos Foxo3 Fyn Gal Gdnf Glud1 Glul Grik5 Grin2b Grm1 Hcn1 Hdac2 Homer1 Homer2 Kcna1 Kcnab1 Kcnn4 Kcnt1 Lgi1 Map2 Mapt Mbp Mtor Napa
Nos1 Nprl2 Nprl3 Npy Npy1r Npy2r Nsf Ntrk2 Pdyn Pgf Prickle1 Ptprz1 Rasgrf1 Reln Rgma Scn3a Shh Slc32a1 Slc6a1 Tbc1d24 Vdac2 Ywhaq Ywhaz
